# Sim1

Organism: Mus musculus
Source: miEAA, miRTarBase mature

microRNAs (13):
- mmu-miR-465a-5p
- mmu-miR-466k
- mmu-miR-466n-5p
- mmu-miR-466j
- mmu-miR-669m-5p
- mmu-miR-218-5p
- mmu-miR-466i-5p
- mmu-miR-465b-5p
- mmu-miR-465c-5p
- mmu-miR-466m-5p
- mmu-miR-466d-5p
- mmu-miR-466l-5p
- mmu-miR-466h-5p
